Set: Subrhabdomeral cisterna
Species: Homo sapiens
Database: Enrichr library Jensen COMPARTMENTS
Set type: proteins located in a subcellular compartment
Resource: http://compartments.jensenlab.org/

Genes (51):
- PDS5A (PDS5 cohesin associated factor A)
- GHRH (growth hormone releasing hormone)
- SST (somatostatin)
- PPFIA2 (PPFI scaffold protein A2)
- TM9SF3 (transmembrane 9 superfamily member 3)
- IGF1 (insulin like growth factor 1)
- RRAS (RAS related)
- ATRN (attractin)
- FBXW10 (F-box and WD repeat domain containing 10)
- ARTN (artemin)
- FBXW10B (F-box and WD repeat domain containing 10B)
- MDFIC (MyoD family inhibitor domain containing)
- PTGR1 (prostaglandin reductase 1)
- CSH1 (chorionic somatomammotropin hormone 1)
- ADM2 (adrenomedullin 2)
- TRH (thyrotropin releasing hormone)
- CA13 (carbonic anhydrase 13)
- YRDC (yrdC N6-threonylcarbamoyltransferase domain containing)
- CNDP2 (carnosine dipeptidase 2)
- PIAS2 (protein inhibitor of activated STAT 2)
- GNRH1 (gonadotropin releasing hormone 1)
- LIN7B (lin-7 cell polarity scaffold B)
- TWIST1 (twist family bHLH transcription factor 1)
- TTR (transthyretin)
- IGF2 (insulin like growth factor 2)
- GHR (growth hormone receptor)
- INS (insulin)
- RRAS2 (RAS related 2)
- TRPC6 (transient receptor potential cation channel subfamily C member 6)
- EGF (epidermal growth factor)
- IGFBP1 (insulin like growth factor binding protein 1)
- PRL (prolactin)
- NSMCE3 (NSE3 component of SMC5/6 complex)
- SERPINB8 (serpin family B member 8)
- EXT1 (exostosin glycosyltransferase 1)
- SMC6 (structural maintenance of chromosomes 6)
- PLPPR4 (phospholipid phosphatase related 4)
- CBY1 (chibby 1, beta catenin antagonist)
- SNRNP40 (small nuclear ribonucleoprotein U5 subunit 40)
- SMN1 (survival of motor neuron 1, telomeric)
- LIN7A (lin-7 cell polarity scaffold A)
- MUL1 (mitochondrial E3 ubiquitin protein ligase 1)
- NSMCE2 (NSE2 SUMO ligase component of SMC5/6 complex)
- SMCP (sperm mitochondria associated cysteine rich protein)
- CSH2 (chorionic somatomammotropin hormone 2)
- GH2 (growth hormone 2)
- PPFIA4 (PPFI scaffold protein A4)
- ESCO1 (establishment of sister chromatid cohesion N-acetyltransferase 1)
- SMC5 (structural maintenance of chromosomes 5)
- NRSN1 (neurensin 1)
- FCER1A (Fc epsilon receptor Ia)
